GSK-3b Inhibitor VIII
Homo sapiens, DSigDB

Evidence: kinase inhibitor profiling, RBC panel

Targets (1):
- GSK3A (glycogen synthase kinase 3 alpha): 13.47% of control activity at 0.5uM
